Organism: Mus musculus
Source: miEAA, miRWalk GO mature

microRNAs (15):
mmu-let-7b-5p mmu-let-7e-5p mmu-miR-124-3p mmu-miR-136-5p mmu-miR-15a-5p mmu-miR-19b-3p mmu-miR-26a-5p mmu-miR-30e-5p mmu-miR-324-3p mmu-miR-340-5p mmu-miR-362-5p mmu-miR-425-5p mmu-miR-541-5p mmu-miR-7b-5p mmu-miR-9-5p

microRNA set: GO0006413 translational initiation
